Set: Corneal Infection
Species: Homo sapiens
Database: Harmonizome dataset DisGeNET Gene-Disease Associations
Link: https://www.disgenet.org/browser/0/1/0/C0729777
Set type: disease
Association: gene-disease associations curated from genetic association studies
Measurement: genetic association by data aggregation from genome-wide association and other genetic association studies

Genes (20):
CASP1, CD14, CHIA, CXCR2, DMBT1, IFNG, IL17A, IL18, IL1A, IL1B, MXRA7, MYD88, NECTIN1, PANX1, S100A8, SDC1, SIGIRR, TLR2, TLR4, TSLP
